Disease: 1p21.3 microdeletion syndrome
Species: Homo sapiens
Database: Orphanet rare diseases and associated genes
Description: 1p21.3 microdeletion syndrome is an extremely rare chromosomal anomaly characterized by severe speech and language delay, intellectual deficiency, autism spectrum disorder.
Identifier: ORPHA:293948
Parent terms: is a Partial deletion of the short arm of chromosome 1 syndrome; is a Rare disease with autism; is a Rare syndromic intellectual disability without multiple congenital anomalies/dysmorphic syndrome

Associated genes (1):
- DPYD (dihydropyrimidine dehydrogenase): role in the phenotype, PMID:22003227 PMID:21114665
